CHIA (Homo sapiens): relations recorded in curated interaction databases

CHIA interacts with ABCB6 (BioGRID) [PMID 33961781]; ALDH3B1 (BioGRID) [PMID 33961781]; AP1G2 (BioGRID) [PMID 33961781]; BAG5 (BioGRID) [PMID 33961781]; BIRC6 (IntAct/BioGRID) [PMID 26186194, 28514442, 33961781]; COX20 (IntAct/BioGRID) [PMID 32296183]; CTC1 (BioGRID) [PMID 33961781]; DDX24 (BioGRID) [PMID 35864588]; EGFR (IntAct) [PMID 18824549]; GNAL (IntAct/BioGRID) [PMID 26186194, 28514442, 33961781]; GNB2 (IntAct/BioGRID) [PMID 26186194, 28514442]; H1-4 (IntAct/BioGRID) [PMID 30021884]; H2BC5 (BioGRID) [PMID 33961781]; HELZ (BioGRID) [PMID 26186194, 33961781]; HPS3 (BioGRID) [PMID 26186194]; KCMF1 (BioGRID) [PMID 26186194]; MINDY1 (IntAct/BioGRID) [PMID 26186194, 28514442, 33961781]; MOCOS (IntAct/BioGRID) [PMID 26186194, 28514442, 33961781]; NDE1 (BioGRID) [PMID 26186194]; NPRL3 (BioGRID) [PMID 26186194, 33961781]; PISD (BioGRID) [PMID 33961781]; POMK (BioGRID) [PMID 33961781]; RBBP8NL (IntAct/BioGRID) [PMID 32296183]; RIC8B (BioGRID) [PMID 26186194]; RNF123 (IntAct/BioGRID) [PMID 26186194, 28514442].
CHIA interacts with RPS27A (BioGRID) [PMID 33961781]; RUFY3 (IntAct/BioGRID) [PMID 28514442]; SLC2A8 (IntAct/BioGRID) [PMID 26186194, 28514442, 33961781]; SLC35E1 (BioGRID) [PMID 33961781]; TBC1D5 (IntAct/BioGRID) [PMID 32296183]; TMEM263 (BioGRID) [PMID 33961781]; TPP2 (IntAct/BioGRID) [PMID 26186194, 28514442, 33961781]; TUBA4A (IntAct/BioGRID) [PMID 28514442, 33961781]; TUSC2 (BioGRID) [PMID 33961781]; UBAC1 (IntAct/BioGRID) [PMID 26186194, 28514442, 33961781]; UBR4 (IntAct/BioGRID) [PMID 26186194, 28514442, 33961781].